Organism: Mus musculus
Source: ChIP-Atlas target genes
Method: ChIP-seq peaks within 1 kb of the transcription start site, averaged over public experiments; at most 1,000 genes are listed

Genes ranked by mean peak score (1000):
Asmt, Zfp869, Hjurp, A730008H23Rik, Oasl1, Dynlt2a2, Dynlt2a3, Ermardl2, Tcte3, Bod1, Dennd6b, Ermard, Ermardl1, H4f16, Sspn, Rab11b, Pnrc1, Sfi1, Ddhd2, Slx1b, Bola2, Rbm39, Eid1, Setd1a, Rps29,
Ostf1, Nmrk1, Nfyc, Ubb, Spag9, H3f3b, Ago2, Rnf139, Eif1, Drc8, Rac1, Tbc1d5, Pigv, Map3k8, Mbd3, Prcp, Ddias, Ngdn, Hhat, Mtf1, Tasor, Letm2, Mat2a, Hlcs, Clcn4,
Tra2b, H3c13, H2bc18, Dynlt1b, Zfp384, Smim10l1, Btbd16, Dhcr7, Klhl24, Etv6, Bcl7b, Crebzf, Son, Gart, Epc1, H3c15, H3c14, Nrbp1, Hmgn2, Gm13285, Gm13290, Gm13289, Zc3h6, Crem, Selenot,
Rpl17, Exosc8, Alg5, Dennd4c, Pomk, Rock2, Miso1, Srsf5, Eif4e2, Socs5, B230219D22Rik, H3c6, Rbm12, Cpne1, Prdm15, Zbtb45, Hnrnph1, Fbxl3, Nrf1, Znhit1, Plod3, Oaz1, Kbtbd2, H2ac19, H2ac18,
Dazap2, Klf7, Elk4, Relb, Slc39a10, Lrrc61, Trim65, Cetn4, Bbs12, Mageb3, Ctdspl2, Rap1b, Prdx1, Ythdf3, Raf1, E4f1, Gm13287, Gabpb2, Clk1, Matr3, Ttc32, Phf10, N4bp2, Ets2, Rgl1,
Arpc5, Tent2, Arf4, Tcta, Rhoa, Birc5, Ebag9, Zfp943, Zfp942, Zfat, Eif5, Rsad1, Pex2, Gm13288, Rcbtb2, Tmco1, Ep300, Morf4l1, Gm13275, Pdss2, Dmxl2, Atf4, H2ac25, Ints13, Gpd2,
Fgfr1op2, Zfp809, Wwp1, Luc7l2, Washc4, Wtap, Parp11, Snw1, Homer3, Zfp1, Plin3, Cflar, Ifnar2, Vamp3, Fbxo4, Wdr41, Ubxn6, Dnm1l, Med7, Rfesd, Ppfibp1, Ankrd37, Pfkl, Ark2n, Sltm,
Spata6, Mterf1a, Marchf7, Gtpbp8, Pold4, Tbpl1, Ndel1, Bcl2l1, Nck1, Chmp3, Zfp119b, Tnrc6c, Fnip1, Rnf111, Eif3a, Capza2, Usp53, Pcif1, Dars1, Rab1a, Zc3h7a, Adnp2, Arf1, Pld2, Dennd6a,
Rgl2, Pak2, Sertad2, Cnbp, Kdm3b, Yme1l1, Rabggta, Mastl, Susd6, Rps20, Eif3e, Galc, Nfu1, Myef2, Msrb2, Zfp341, Arcn1, Ppp3cb, Zfp438, Cfl2, Hnrnpa3, Brpf3, Aff4, Rps13, Sirt6,
Ankrd24, Usp8, Phykpl, Paip2, Zfp764, Snrpb, Bach1, Ythdc1, Man2b2, Rnf6, Pink1, Cdc42, Zdhhc20, Snx6, Gmfb, Mif4gd, Immt, Picalm, Atg10, Zfp24, Anapc5, Hnrnpa0, Csnk1a1, Tank, Stat6,
H2bc4, H2ac6, Gfpt1, Drg1, Slc12a4, Rela, Sp3, Zmym5, Itgb1, Ulk2, Mcm9, Grk5, Dusp16, Pura, Dnpep, Add1, Braf, Usf3, Ddx5, Cep95, Tvp23b, Mios, Tmem69, Tesmin, P4hb,
Gpbp1l1, Ypel5, Ndufa6, Myl4, Cdc27, Eif4h, Cul5, Tigd2, Stard3nl, Rtn4, Rtn3, Ccnt2, Irf1, Prrc2c, Cast, Zfp143, Rpl5, Ywhah, Gpr19, Psmd7, Nfkbiz, Slc38a2, H1f2, Smim14, Tbc1d9b,
Fbxo6, Scyl1, Srsf3, Polg2, Mob4, H3c7, Tut7, Gtpbp6, Apc, Rpl23, Cntln, Tpt1, Vamp2, Lrp6, Hexim2, Bclaf1, Errfi1, Fem1c, Plcg2, Kmt2e, Grb2, Slc35d2, Mllt10, Kat7, Acyp2,
Crlf3, Vps4b, Phf7, Slc72a1, Bap1, Rnf38, Iqgap1, H2bc6, Ireb2, Ctbs, Vps13b, Rock1, Rbks, Ptpmt1, Babam2, Serinc1, Rusc2, Utp3, Ccdc71l, Rnpc3, Pole4, Ube2j1, Stk17b, Gm13279, Gm13278,
Zfp219, Psma6, Tax1bp1, Cebpg, Sugct, Polr2m, Mplkip, Cyth2, Zbtb4, Ube2l3, Cetn3, Ppm1a, Arnt, Smg1, Rufy1, Myl12a, Mmadhc, Cdk17, Pnpla8, Snx9, Fus, Wipf2, Tmed5, Ccdc18, Tmed10,
Slc3a2, Pigl, Oxsm, Nudt1, Ncor1, Dynlt1f, Dynlt1c, Zcchc7, Gclm, Srsf6, Lats2, Sec62, Nfkbia, Napepld, Nr1d2, Actr2, Leprotl1, Litaf, Rab2a, Zfp871, Gmeb2, Rcn2, Cdc42se2, Trappc6b, Tnfaip3,
Calu, Mblac1, Rel, Bnip2, Sdhaf2, Cpsf7, Arf6, Uspl1, Slc25a36, Mcu, Baz2b, Zfp617, Pnisr, Ngly1, Sp2, Zfp386, Tnip2, Cdk12, Phactr4, Ifngr2, Hp1bp3, Birc2, Trdmt1, Haus1, Atp5f1a,
Ttc7, Rchy1, Cybc1, Notch2, Mob1a, Mdm2, Lig3, Eif4b, Zcwpw2, Nabp2, H4c14, Azi2, Tuba1a, Nt5c2, Ggnbp2, Tulp4, Pafah1b1, Fam13b, Agl, Zfp619, Srsf1, Rbm5, Gm33989, Rpl27, Atp6v0b,
Sft2d3, Ppp1r2, Jak1, Dync1h1, Cd2ap, H3c3, H2bc3, Gtf2b, Gpcpd1, Rnf14, Pgghg, Ube2q1, Bag3, 2410002F23Rik, Mlf2, Ccni, 2010109A12Rik, Zfp959, Smurf2, Csde1, Sanbr, Ndfip1, Aga, Spin1, Colgalt1,
Rbm33, Dync1li2, Ip6k2, Gsto2, Gnpda1, Cnot8, Ist1, Elmod2, Sfr1, Nsun3, Zfand5, Wbp4, Elf1, Avl9, Ccdc102a, Smarcd2, Mknk2, Coq10b, Canx, Tnpo1, Ly96, Gpr137, Bad, Rhog, Bcdin3d,
Usp40, Cers2, Anxa9, Usp22, Eif3j2, Eif3j1, Hdlbp, Tm9sf3, Gpbp1, Prxl2c, Akirin1, Csnk2a1, Ubqln4, Slc39a13, Scaf11, Lamtor2, Capn7, Ralb, Ncapd2, Mrpl51, Ccdc88a, Card19, Rpl21, Lrrk1, Klhdc1,
Faap20, Eif4a1, Wdfy3, Bcl10, Mpp7, Itgav, Timm21, Psmd12, H2bc21, H2ac21, H2ac20, Fbxo15, Csgalnact2, Atf1, Txnl4a, Mapk8, Lsp1, Naa12, Brd7, Prr12, Calm2, Slc35d1, Rdh14, Bms1, Zfp984,
Zfp433, Pcbp1, Gm32687, Zfp628, Srp54c, Srp54b, Slc25a45, Rpl10a, Copb1, AW549877, Tmem123, Stag1, Pdcd6ip, Gmip, Ccdc186, Prdm11, Ldha, Ube2z, Gm5617, Kansl1, Chtop, 2510009E07Rik, Thap1, Dzip3, Dnaja1,
Cip2a, Ptpn2, Tmem267, Nr1h2, Dse, Ascc3, Aldoa, Tdrd7, Taf4, Sh3bp5, Samd4b, Gmfg, Tprkb, Serp1, Rsrp1, Nat8f1, Eif2a, Smarca4, Seh1l, Anapc11, Alyref, Fancc, Ddx20, Dcaf12, Arpp19,
Nbeal1, Map1lc3b, Actr3, Rab6a, Bsg, Vamp4, Morc3, Dennd5a, Slain2, H2ax, Sun2, Rbx1, Urgcp, Stx16, Peli1, Tnrc6a, Ssbp2, Skil, Lnpep, Smarca5, Naca, Ctsl, Tm7sf3, Spty2d1, Sem1,
Mrps16, Klhl9, Glcci1, Erap1, Map3k6, Rab7, Cyfip1, Alyref2, Znrf1, Serpinb6a, Ripk1, Sh3bp4, Nab1, Eif4e, Xbp1, Lipe, Topors, Tzmp1, Rps6ka5, Plekhf2, Krcc1, Hmgxb4, H1f4, Brd4, Ptbp3,
Pdxk, Adam10, Shld2, Lpcat4, Itm2b, Hsp90aa1, Glud1, Taf9, Rad17, Ak6, Zbtb38, Mysm1, Klhl5, Fam162a, Mix23, Cltc, Srd5a3, Dusp5, Ccnl1, Fam168a, Spata1, Gng5, Gbp9, Ctnna1, Zfp706,
Zfp644, Rps23, Mmaa, Dusp23, Dap, Uhrf2, Rubcn, Ppp2ca, Fyttd1, Dis3l, Ptov1, Prkag1, Rab5b, Arl2, Sertad1, Ccdc9, Tuba1b, Sgo1, Mterf1b, Gabpb1, Fez2, Rnf2, Cenpa, Lypla1, Homez,
Ube2g1, Mettl25b, Pts, Patl1, Isg20l2, Hspa9, Zrsr2, Slc36a4, Ppp1cb, Msantd2, Dpep2, Cct4, Arhgdia, Surf4, Stkld1, Zfp963, Zfp148, Camsap2, Wwc2, Birc3, Atp2a2, Acot2, Lipt2, Leprot, Tmem179b,
Stx12, Rev1, Mtpn, Ctnna3, Chrac1, Tax1bp3, Sod1, Rab8b, Emc6, Ddx6, Zfp207, Vrk2, Setd2, Rxylt1, 4921524J17Rik, Skp1, Nr2c2, Ints7, Fcho2, Dtl, Snrpe, Ywhae, Stxbp3, Srsf7, Nabp1,
Hif1a, Mtmr3, Fubp1, Dnajb4, Pwwp2a, Gdi2, Ubap2l, Synj1, Map3k2, Ltap1, Zfp119a, Spg7, Sp1, Lmna, Herpud1, Tcf25, Ap4e1, Zbtb44, Wdr13, Polg, Rps5, Ints12, Gstcd, Brk1, Birc6,
Rnf130, Osbpl11, Nr2c1, Abi2, Tapbpl, Socs6, Rhoq, Qki, Psma3, Mef2a, Zmym2, Slc39a1, Pradc1, Mill2, Dusp3, Chkb, Cct7, Atp2b1, Zfp326, Txndc15, Erlin1, Bod1l, Tmem242, Papola, Ccny,
Atp1a1, Tm9sf1, Ube2d3, Tbc1d10a, Sik2, Ankle2, Abhd17b, 1110059E24Rik, Tollip, Nucleolin, Vcpkmt, Slc26a6, Pcnp, Map2k4, Isy1, Hnrnpm, Zkscan1, Zfp672, Rplp0, Hnrnpf, Qtman, Zfp653, Lacc1, Ccdc122, Carm1,
Ate1, Smg7, Sbf2, Rps8, Rnf169, Rc3h2, Nfat5, Dhps, Dennd4a, Iws1, Rasa1, Ints3, Hint1, Camta2, Tmem65, Snrpd1, Dnajb1, Clk4, BC049762, Usp25, Tbl1xr1, Rps3a1, Neurl2, Leng9, Ehmt1,
Ddx17, Ctsa, Cnot1, Setd5, Plekha1, Nfkbil1, Ifngr1, Atp6v1g2, Vps36, Tmem183a, Uhmk1, Ttc39b, Taf1d, Kdm3a, Dnajb12, Bkgd, Tnks2, Sec61a2, Itpripl2, Trmo, Smap2, Tab2, Rps17, Lrch3, Dennd4b,
Clec12a, Rrm2b, Rbbp6, Ranbp2, Isca1, Zfand1, Kif1c, Inca1, Epb41l2, Wwp2, Rcbtb1, Ppp1ca, Csk, Tmem219, Prpsap2, Pkd1, Ifnar1, Tmem106b, Tia1, Taok1, Sec63, Ifrd1, Tmco4, Sp4, Rfx3,
Prpf39, Mvd, Erlin2, Btf3, Micu2, Sde2, Ttpal, Rpl15, Rc3h1, Pdk1, Nkiras1, Gatad1, Faf1, Agbl3, Rnf135, Cln6, Bnip3, Rabgap1, Myo5a, Fbxo30, Qng1, Tpk1, Elac1, Zfp638, Slc35e2,
Rmdn1, Oard1, Nfya, Bmpr2, Atxn2l, Cep15, Zfp868, Stx4a, Resf1, Ppp2r5c, Zbtb14, Tmbim6, Pank2, Kif3b, Amn1, Pcm1, Hmgb1, Cmpk1, Stam2, Rpl26, Nedd4, Lamtor5, Kctd20, Gbe1, Ddx3x,
Trex1, Tdrd3, Stau1, Ppp2r3a, P2rx4, Zbtb25, Zbtb1, Cdc50a, Tlk2, Dcaf11, Nin, Mtmr6, Kmt2c, Fam3c, Ctdsp2, Atad2b, Utp14b, Saysd1, Fkbp5, Acsl3, Ssb, Sav1, Hgsnat, Rnf138, Msra,
Smim15, Rpl27a, Rnls, Mesd, Alkbh2, Cd63, Stam, Ripk2, Kif5b, Sub1, Gosr1, Agpat2, Terf2, Pi4kb, Kbtbd7, Cep83, Zfp639, Hbp1, H2bc9, Adprh, Sf3b1, Irs2, Ankrd17, Angel2, Xpo6

Factor: Smarcc1 (SWI/SNF related BAF chromatin remodeling complex subunit C1)
